cellular response to lipoprotein particle stimulus
Gallus gallus, Gene Ontology annotations

Any process that results in a change in state or activity of a cell (in terms of movement, secretion, enzyme production, gene expression, etc.) as a result of a lipoprotein particle stimulus.

Identifier: GO:0071402
Parent terms: is a cellular response to stimulus
Child terms with annotated genes: lipoprotein particle mediated signaling (3); cellular response to high density lipoprotein particle stimulus (4); cellular response to low-density lipoprotein particle stimulus (8)
Aspect: biological process
Evidence codes: IEA electronic annotation

Genes annotated directly (2):
- APOB (apolipoprotein B): involved in, IEA
- APOA1 (apolipoprotein AI): involved in, IEA

Further genes annotated to more specific terms (12):
ABCG1 ABCG4 ADAM17 CD36 CD81 CD9 ITGB1 LPL RXRA SCARB1 SREBF2 TLR4
